# retinoic acid metabolic process

Organism: Danio rerio
Source: Gene Ontology annotations
Aspect: biological process
Evidence codes: IBA biological aspect of ancestor; IDA direct assay; IMP mutant phenotype; TAS traceable author statement

The chemical reactions and pathways involving retinoic acid, one of the three components that makes up vitamin A.

Genes annotated directly (4):
- aldh8a1 (aldehyde dehydrogenase 8 family, member A1): involved in, IBA
- cobll1a (cordon-bleu WH2 repeat protein like 1a): acts upstream of or within, IMP PMID:38699158
- cyp26a1 (cytochrome P450 family 26 subfamily A member 1): acts upstream of or within, IDA PMID:16455818; IMP PMID:17164423; IDA PMID:8939936
- cyp26b1 (cytochrome P450 family 26 subfamily B member 1): involved in, TAS PMID:15661642

Identifier: GO:0042573
Synonyms: retinoic acid metabolism; vitamin A1 acid metabolic process; vitamin A1 acid metabolism
Parent terms: is a retinoid metabolic process; is a monocarboxylic acid metabolic process; is a hormone metabolic process
Child terms with annotated genes: retinoic acid catabolic process (2)
